# MDAMB361 (part 2 of 2)

Organism: Homo sapiens
Source: Harmonizome dataset Heiser et al., PNAS, 2011 Cell Line Gene Expression Profiles
Set type: cell line
Association: gene-cell line associations by differential expression of gene across cell lines
Measurement: gene expression by microarray

High expression, continued:
PCDH10, OTUB1, TSEN34, BIRC5, WDR31, CROT, CRYBG1, SERAC1, ADH1A, HMGCS1, ARID3C, ZMYND10, SLC39A8, ZNHIT2, BSX, RGL2, SEPTIN14, OR51B5, SSX5, ZNF71, ST8SIA6, NME3, EML5, PSMD1, PNMA6B,
KCTD20, CIC, ZBTB39, PKIB, RETSAT, FIZ1, MGST1, SEL1L, HSF2, ZNF772, TMEM14A, STUB1, DEFB116, IER5L, AKT1S1, ARSD, SPATA21, SHE, DIP2C, SPAG9, OR5K4, KL, RPL38, DMRT3, ISX,
CHRDL2, DOLK, GPR22, GRIK4, HOXC5, SSBP3, DNAH12, VPS13C, KHK, SLC2A4RG, TMEM135, OR4M2, DGCR8, E2F2, SLC2A10, RUNDC1, MTMR1, C5AR1, ZIK1, PFN2, PPY, MRPL44, AKAP5, SERTAD3, ATP6V1E1,
GGA2, PLXNC1, CYP2G1P, DAPL1, KPNA5, STXBP4, FER1L5, PNPLA7, PER2, FKBP4, NPDC1, CYP3A5, SNAPC5, NIPBL, TSNARE1, ACOT12, OR10A4, ANKRD18A, LDLRAD1, DEF8, ESR1, PLXNA3, TGOLN2, RAB19, LRRC37A2,
SIGLEC5, NCAM2, DYSF, NUP37, SFXN5, TMEM63B, PATZ1, SRMS, CLEC4GP1, HSP90AB4P, TMEM86A, NSD2, CCR10, FGD6, STK38, SCRN2, MSMB, PAIP1, OR52N5, MANSC1, OR5H1, ARC, CPNE2, PLEKHF2, NHSL3,
GRHL2, KRTAP1-3, ASB11, NANOS2, TMEM62, RSPH10B, SGSM1, PRR13, VEZF1, NANOG, CLEC16A, SSTR2, OR8H1, ZFP14, TAOK3, SLC5A8, CD302, APPBP2, PHIP, NANOGP8, FMO4, ZNF506, KIR2DL1, AKNA, ZNF646,
ITM2C, ZNF416, OR5D18, MRPL49, SSX1, PHOSPHO1, TACC1, ADAM29, IL2RA, ASRGL1, COG7, PLCL1, ZNF781, PRKACB, MARCHF5, ANKRD22, HOXD13, DBNDD1, DPP8, TMEM87A, TRIM72, PAEP, EPS8, STATH, CYP4A11,
OCM, SNX17, MRPS34, ZNF256, WDR13, FEM1B, CYLC1, CBX2, PLEKHA5, SLC9A1, RMND5A, PCCB, ATF2, HEMGN, KCNT1, BOLA2, ABCC8, BFAR, BLMH, IGLV5-48, CHIC2, DNAJC4, PRAMEF11, SSX8P, NSUN3,
TM9SF2, SMPDL3B, CD9, ZNF142, BPY2, TMEM128, RBMY2BP, TBC1D10B, CNNM4, TBP, TTC21A, SPTB, OR8B2, PPP2R3B, KIR3DL2, GPR119, OR7E19P, POU6F2, KRABD2, CNNM3, SIGLEC14, RBM3, SLC33A2, PIGO, TEKT5,
POLDIP2, RFC2, NAPSB, COL28A1, EHHADH, OR10G6, RIMS2, DECR2, OR52A1, MAPK14, HIRA, CRISPLD2, HIF1AN, SH3BGRL, DGKD, TRAF4, USP41P, PPFIA2, LGI2, LRRFIP1, SLC10A1, GAN, RHOQ, RAB27B, OR1J1,
NPTN, ELAPOR1, SLC6A8, DEFB103A, CRIP2, OR5K1, OR4K5, CYP2F1, LMTK3, IGFBP5, PITPNC1, KLHL8, SHANK2, SEC61A2, LYZL2, MAP7, DEFB130A, SPINT3, USP49, ZFP90, HMOX2, BCL3, SIX1, PDCL, UBE2J1,
CHRM2, CD99, SLC30A2, EBF4, CCNF, ZNF534, SPIN4, AARS1, CHST11, GRAMD1C, HERPUD1, TXNRD2, DNAJA4, ZNF24, DEFB119, HSPB8, KRTAP10-11, DNAJC10, ZNF574, RNF157, RAMAC, SERPINI2, ABHD3, STX4, MAPK8IP1,
VAMP1, CCDC22, GPR107, VPS4A, PPP1R16A, TRPV5, SYPL2, MYO6, SRD5A1, NUCB2, CDC50B, SP110, IGLV3-22, ADGRA3, SCARF1, RRN3, FLOT1, NPPA, RTN4RL1, ACAD10, HPGD, RNF123, OR52L1, ASMT, ZHX2,
POM121L2, CRYL1, KRTAP1-5, WBP1, ZFHX2, SSR4, RAB11A, KBTBD7, CIAO3, GUSBP1, GTF3A, PCMTD1, PDIK1L, ZNF165, NDUFA9, USP54, TSR2, CLCNKA, ZNF70, HBA1, MYL4, RAB11FIP4, IGLV3-9, TDRD6, SLC39A6,
ZNF91, SURF6, CDYL2, CDC42BPG, TMEM33, CDY1B, EHMT1, NKX2-6, EME1, SSX3, MMRN2, YPEL3, HUNK, ZNF81, ZFP36L1, PDCD4, NT5DC4, DBP, MED26, CD2BP2, SUMO4, GNAQ, DPM2, SHOC2, ZNF689,
OTX2, TAOK2, RRAGB, GPR173, NHLRC2, POLR2C, ETNK1, PRDX1, SCRT1, ALPK3, KRTAP19-5, VAC14, ZNF444, EARS2, NOS1AP, IQCJ, AFDN, MYLIP, OR4C13, TMEM132B, DYNC1LI2, SLC17A5, GDNF, AFF1, CFAP184,
HSP90B1, OR2A1, ASB15, FAM131A, HSPB1, PRAMEF8, STARD10, OR2AG1, AKR7A2, SETD7, IGHG1, OR1Q1, ZRSR2, SELENON, ZNF704, CLEC10A, PRAMEF12, ZNF141, PTEN, UTY, ATP8B1, MIB1, MTHFR, NEUROD1, MAP3K13,
AHDC1, RNF138, GRIN3B, TGFBR1, PPM1A, KIR2DL4, SMPDL3A, TP53INP1, OR10H3, HHAT, LEAP2, AFTPH, GH2, PNKD, UPF3A, COQ5, SPATA20, GNRH2, CST9L, H2AC25, TM7SF2, OR56B4, NRXN1, PCBP2, LAMA5,
RCN2, TPD52L1, PITPNM2, MYH7B, ZDHHC11, DENND11, SORL1, ZSCAN2, LGALS3BP, TJP3, PARP8, ACSM2B, B3GALNT1, IDH2, DHRS4, HOXA13, GSTT1, PARN, FAM27E5, PPP1R7, POMT1, GPR149, ARMC7, RCHY1, BLNK,
OR3A3, PRAMEF6, IGSF22, GPR153, CD24, LRRCC1, SFXN2, HAL, XRCC5, RERG, CA5A, XBP1, KLHL33, B3GNT2, PIK3R3, GRK3, SHROOM3, NEO1, AQP7, UNKL, ATP8B4, RAD23B, OSBPL1A, RILP, ZNF76,
CDK10, CENPN, ENO2, CHST7, ANKRD12, IGKV1-5, MRPL42, SOX4, ARHGAP10, EMP2, DUSP19, NOL7, PIR, RNF166, PPIG, HSD17B13, PHACTR4, TMC4, GOLGA2, SLC43A2, ZNF93, TSKU, LMOD3, KRTAP9-8, ATAD2B,
FOXA1, WDR25

Low expression (1156):
DNTTIP1, KIFAP3, NIPA2, FUS, ABR, TPR, RETNLB, SNUPN, KRABD3, RUNDC3A, PRELID2, SLC5A7, SLC24A4, UBE3A, MUSK, UCK2, ENOX2, MRPS21, TAF10, MGMT, PAQR3, IL9, RHOG, TPP1, ZDHHC9,
ARV1, SASH1, SLC25A37, MTTP, ALKBH2, SIPA1, QTRT1, APOBEC3H, IFNA8, EPRS1, RRM1, FGFBP2, NUP98, ILK, GLRA1, TCIRG1, TIPRL, NPHP1, CLPP, ERCC1, HPRT1, GET1, PRKAB2, MRM1, ABCB7,
NFKB2, KRTAP19-1, ANGPTL1, CCDC141, HLCS, CARS1, ELP4, TARS2, OSTN, ACADS, POLR3C, OR2D2, HSPA6, SYNGR3, OTP, SLC39A13, TM4SF1, MRPL23, PFDN2, YPEL4, FHL2, OR4K13, ASB3, DTD1, ZNF133,
PHPT1, TMEM81, INTS3, LYZL6, SLC25A43, LRRC17, NME7, ABHD8, MECR, APBB3, CAD, RAB32, SUCNR1, OR51I1, SCNM1, PSMD13, SPOCK3, SULT1C2, PTPRCAP, CLPB, TAAR5, MPZ, SLC2A2, TMEM182, CLEC14A,
DGAT2, KRT10, TNMD, ELAC1, PHF6, SLC5A5, KLF17, ATP6V1B2, TCEA2, CCL20, FGF9, DCHS2, ARHGEF1, PSME3, LYSMD1, CASC3, XRCC4, TCP11L1, RPL39L, TJP1, FAM133A, LDHC, SLN, SIL1, SCLT1,
IL17F, HYAL4, ARHGEF2, BAK1, NDUFB7, PNPLA6, RHEBL1, RARS1, EMCN, KRTCAP2, RAP2C, SLC2A5, GOLM1, GDF3, DUSP23, MRPL17, SLC22A16, ODAD4, WNT2B, ZMAT3, F13B, ABCB5, BLZF1, EIF3M, TRIP6,
OR51V1, S100A11, PLAUR, RGS14, IL1RAPL1, CSE1L, HEATR3, POU4F3, ITGA9, CFAP52, HOMER3, APP, CHM, LSM11, CCDC26, PXK, NUF2, HSPA2, RPS13, TBX4, ASCC1, USP44, ACMSD, ACTL8, SLC25A14,
TIMM10, PLA1A, TPH1, OPRL1, CBR1, ESX1, POLR1F, TMUB1, DUSP12, RPE65, REXO2, SKAP1, HESX1, CD55, WIF1, SLAMF7, OR6K6, PRL, ARMCX4, KLC3, OR2AE1, NKX2-2, ARL6, IL36R, WDR41,
RFT1, CLDN12, HOXB4, MED8, ZNF536, SLCO5A1, CYFIP1, TEAD1, SNAPC3, GABRB1, PYGM, CALB1, CHRNA9, LARS1, SLC26A4, SOHLH2, MRPS9, UAP1, NOC4L, NAPB, TSEN2, LRTM1, CRH, PLAAT1, CILP,
POLR3D, PAX4, THBS2, RIT1, CXCL3, FCHSD1, CDH9, IL15, BPGM, GABRR1, TPPP2, CPNE5, CCDC25, IDH3B, RNF32, MAFF, LGALS1, SAA1, CPA2, CDX1, DNAJB13, GDPD5, ETV4, HAX1, OIT3,
IKBKE, MAEL, MED24, CRYZ, CHID1, AVEN, MON1A, SLC2A7, RNASEH2A, STOML1, EZH1, CASQ1, KRT10-AS1, HAAO, POGK, PTF1A, STK4, MSH4, PUM3, AATF, TEK, MIB2, GTF2E2, OCRL, HSF2BP,
MRPL9, ELK4, SNX21, EIF3K, TMEM161A, CCT3, KLRG1, UBASH3A, TSPAN6, PTK2B, HBEGF, SLC39A14, MCL1, FGF23, GART, RAG1, KCNN1, LIX1, VSIG1, RPL24, CTF1, CCDC124, XRN2, DNAJC18, CSTF2,
OXSM, OPTN, YIF1A, EDA2R, DOCK5, RASGRP3, OR2G3, ANKRD35, TRIML1, UFC1, POLR2I, TRNT1, ARSK, PLAA, RPS27A, TUBG2, SEC23A, MCM3AP, OR9A4, HSPG2, CYRIB, NDUFA1, KRTAP23-1, SHC1, TLL2,
RASAL2, PIGC, GNLY, CNTNAP1, HLA-DPB1, S100G, CHCHD4, PLRG1, SRI, PRG3, PEA15, NOL12, CNMD, AIFM1, GDAP1, OR51T1, KCTD8, RNH1, STAT5B, CNP, PKLR, GNG13, ZNF546, LACTB2, UROD,
MYT1L, PTPN22, TEX13A, CRTC2, TUBGCP5, FNDC8, PGLYRP1, FLAD1, NMUR2, ZNF169, OR1B1, ASNS, OR52I2, CTSF, ANP32E, ERCC2, SNCA, ANGPTL7, SCHIP1, UBLCP1, PRPF18, DYRK3, EXOSC5, RPL34, CBX3,
OR5AC2, C1QTNF2, LCE1B, HOXD11, MTMR9, DSCR10, CRISP1, FOSB, FBXL13, SLC35C1, CUTA, HSD11B1L, TNFSF8, LRGUK, SNRPB, RUFY1, WDR18, BIN3, OR52H1, GLYATL1, HMMR, CHAC2, TRDMT1, PDCD2L, VAT1,
ICAM5, SLC45A3, CEP164, RCL1, IL21, TNFRSF10B, PAGE1, ZNHIT3, ZMAT2, GNAT2, DUSP14, MRPL24, SLC41A1, INTS6L, PORCN, GNL2, BUB1, ALG6, SCAMP3, DNAJC7, TRAT1, MRPL37, RPS25, RPL27, BEST3,
DEPDC7, MCOLN1, CNTN5, LRRC40, ASB10, HMCN1, LTBP4, CD52, NPVF, MTG1, MUC4, NR0B1, CKLF, CCDC138, CLDN10, CYP7A1, CRIM1, CPNE7, RINT1, OGG1, RPS27, UBE2V1, HAND1, RELB, LRRC34,
GCM1, ATIC, ARRDC2, IER5, FAM47B, SLC27A5, ATF6, DNAJC15, GKN1, SOAT2, TRIM44, MRPS25, CHODL, LRRC15, CFI, SARS1, SAAL1, RPL18, PSMC3IP, LRFN4, ERCC8, DMGDH, EBF1, RPS11, SORCS2,
TGM1, HRG, ADA, LEPROTL1, TMPRSS11F, GCM2, MRPL39, DEPDC1B, GMFG, NEUROD2, ADAMDEC1, SLC9A8, GTPBP4, VAMP3, YIF1B, ISG20L2, KCNT2, ARNT, EIF2B2, TDRD9, DLAT, MYO3B, TMC2, CERK, PI15,
GSX2, KLRD1, DIO2, ANGPT2, RGS5, KLHL20, ABL2, SERPINC1, ITGB3BP, GZMA, ST8SIA2, KCNE2, NDUFS2, GINS1, B9D2, WDR35, OSR1, ZNF25, GTPBP10, IL10RB, PROZ, KCNQ3, OR2D3, ST6GALNAC4, ATP5PO,
HHLA2, QRFP, TREM1, RBP3, NDUFAF1, RRAGA, MLX, PVR, MCPH1, ATP6V1E2, CPVL, STAM, TRPA1, NCSTN, STX1B, OR10A5, HACL1, SLC25A20, CLTB, PECAM1, ZSWIM2, AGPAT5, NDUFV1, GOLIM4, DCC,
CALR3, ELMOD1, GYS2, THG1L, INTS4, AVPR1A, PTPN14, DACT3, PTDSS2, STAR, TOE1, ASCL3, TARBP1, OR4D2, ICAM4, RANBP3L, EPHX2, DEFB123, ITPR1, CDC37L1, RBBP9, RPS3, GGNBP2, NSMCE3, NEU3,
BRSK1, OR51B6, CD48, HSPBAP1, NGB, LAS1L, HERC2, CD19, ME2, PTPRE, LAMA2, STK10, FIGLA, KLK4, TRIM7, PTPRR, BECN1, PAAF1, TBCB, PLEKHH2, TNP1, ASPM, ENTPD4, PEX5L, ZHX3,
ILF2, PRELID3A, RIC8A, KLHL10, SCN4B, C4BPB, PAPPA, ALOX5AP, RGS6, MAPDA, GLP2R, EML2, HOXA10, RRP1, DR1, TDRKH, SCFD2, PRX, MCHR2, EXTL3, KCNAB3, JAM3, RFX4, SPMAP2, MRPS27,
PAX7, SULF1, TLL1, SLC26A3, RASSF1, MMACHC, C1QL2, PLAC1, CLUL1, RACK1, ATP5PF, GRM1, CHL1, PCNT, POLR3H, NR1I2, KNL1, FOLR2, CYP26B1, FGF3, FGF2, AFG2B, NRIP2, NPSR1, MITF,
PMM1, WFDC12, PMPCB, PPP2CB, TOMM40L, RAB6B, NKIRAS2, FGF21, ADORA2B, ATG7, CYP2C19, CST6, NEUROD6, BIN1, CXCR6, KRT27, SMYD3, ARL11, ATG4A, RAD18, NRG1, MCC, HNRNPA1, RNASE8, CEPT1,
SLC39A2, TFCP2L1, GLRX2, PROKR2, MRPS24, COX4I2, DAO, HMBOX1, ITIH1, CETN3, KIF15, AKAP12, ASTN1, HCST, DLL3, COPB1, DMXL2, TNFSF11, ATP2B2, SLC4A9, ROBO3, KRT82, CD244, CDC20B, KRT78,
SST, MOSPD1, MMP24, CCL18, COPA, WNT6, WT1, NDUFA7, PDE4B, CIB2, UBE2E1, POLR1B, RFXANK, TRAF3, PCYOX1L, TMEM185B, XYLB, HKDC1, DEDD, SLC6A5, C4A, SLITRK3, PRKDC, HEY1, PYGL,
RAB27A, RPL36A, PTPDC1, RAD23A, USH2A, SSR2, HDAC8, ZNF560, HTRA3, OR7G2, ATOH7, CLIP4, POLH, OR5M8, OGDHL, OR51L1, TNFRSF18, NAT10, GLS, SERPINE1, CNOT10, CPM, GUCY2D, GNPDA1, SIPA1L1,
ADAMTS10, AARS2, RIT2, TMEM171, ATG3, RIC3, EIF2B3, ANKRD55, KIAA0586, SHCBP1, ZNHIT1, MMAA, HGS, OR5M9, ANK2, PTPRH, IFT56, TRMT6, ANGPTL6, CD38, KLHL34, CHST2, CDC123, LAT2, CDH19,
GLIPR1L1, LRRC2, LMNA, GPR6, USP48, CYP11A1, HEG1, HPS5, CA9, MUC13, SRGN, HSPA4, DEAF1, RPS6, PNOC, CDKL3, THBS4, BTBD3, ACAN, IL17RD, NSUN6, CPA5, ZNF677, WDR36, VPS45,
FGG, DHX29, PDCD5, SNX27, DPP4, SLC25A26, COX7A1, MMP2, VPS72, MUCL3, RPA4, PRDM5, TMEM51, GIP, POP1, ECD, LRRTM1, GRAMD1A, WDR3, THNSL1, HPCA, TRIM54, HOXC12, TRIM56, TOLLIP,
TMEM126A, TRPM8, SLC4A7, OGT, ANKRD2, HMGN4, KCNH5, CSNK1G3, S100A9, OR6B3, TRIP10, TAGLN2, FCAMR, NEGR1, FBN1, NARS2, AMPD1, PPARA, RGS13, CD83, RPL11, NPR1, HLA-DOB, UTP15, DHDH,
PIWIL3, MYO1E, QPCTL, KRI1, AP4B1, IQGAP3, CD7, RAB3IL1, INTS9, SAMD9L, BAIAP2L1, CBLL2, PGM2, UTP6, ENTPD3, UTP14A, SPTA1, MAT2B, SLC13A4, TNFRSF11B, SLC35F3, RGS7, GNG5, RAET1E, PSMA8,
MEP1B, NNMT, GAS1, VAMP4, ZAN, FILIP1, CALM1, TSSC4, FAM43A, CAVIN1, NID1, EIF5A2, SEMA7A, MYL9, TNKS, INTS11, MRPS14, GLDN, NAGS, FCHO1, FAT2, SULT1B1, OR10R2, ADORA3, CACNA1E,
EIF1, ARHGAP25, IMPDH2, TSLIG3A, ARHGAP29, CCL11, HECTD3, TIMM50, MTMR8, NR4A3, SFXN1, TNFSF18, ATG4C, NKRF, UROC1, GJA1, GPA33, DMRT2, AGTPBP1, OR6N1, KYAT1, ATP5F1D, TRIM41, FOXO1, SLC39A12,
ADAM19, GPR61, SMURF1, RECK, TCOF1, CEBPB, SPATA3, LRRC7, TIMM8A, FOXA3, MAMDC2, REEP2, RTTN, NID2, SLC4A11, NR1H4, LY75, CA10, CD58, SLC4A4, FBLN5, ATP4B, ITPRID1, TRIM69, WFDC1,
CAMK1, DCST1, ANKDD1A, DNAJB11, RIN1, CABP2, VCAM1, DPEP1, GLT8D2, GMFB, YME1L1, KDR, ZNF37A, ARHGAP45, SERPINB2, AIP, EPHA2, COMMD9, NOX5, GADD45B, RASIP1, CCBE1, GALNT5, DPYSL3, BCL2L10,
PPP2R2A, SEMA5A, CBLC, DCD, SFT2D2, PMFBP1, APBB1, BTBD8, STAT3, STX10, FLRT2, SLCO1C1, DNAI3, BMP3, IVNS1ABP, ROS1, PFDN6, NDUFS8, NUDT1, UBAP2L, KRTAP19-2, PTGFR, DMD, CLRN3, EPHB1,
ZNF501, TCF15, DNAJC5B, CACNG8, L3MBTL4, DKK3, PTGIS, PADI3, TOMM7, PEX16, TNR, FOS, TRPC4, FOXQ1, SV2A, ADAM8, GCG, MPP1, CIMAP1C, CCND2, PSPN, PPP1R14A, SOX7, ITLN2, CASP14,
DDC, RNF183, DEGS1, DLD, EIF1B, PKHD1, KIFC3, OR8U3, PIGB, BBOX1, TBX22, FLI1, NLGN4X, TNS3, PAQR5, ZNF519, PSMF1, ZNF365, GLIS3, AXL, PTCD1, MRPS12, NDUFS4, EHBP1, AMPD2,
EHD2, KCNC4, FBLIM1, FXYD5, PADI6, IRAK3, LGALS2, CALCRL, C8G, GALNT17, CMTM7, ACLY, BCHE, MARCHF3, C1GALT1, ZNF148, UPP1, OR52D1, PRSS12, NRN1, TIPE3, DCLK2, ANKK1, SLC22A4, ITGA1,
PLAGL1, ELOVL4, BDKRB1, FZD9, MCAM, TYRP1, PTGS2, NGEF, ABCA6, EDN1, GFPT2, PDGFRA, CPS1, C3, TRIM9, FYN, TSPYL5, SYNPO, IRAK2, MYL2, TRHR, EMP3, TWF2, ZNF215, SDS,
PIK3CD, SLC27A6, PDK4, ADRB2, FAP, CD200R1, NDUFS7, MRC2, ICAM1, COL9A3, CYBA, FRZB, PTGS1, PEG3, TMEM130, PPP1R16B, CBLN1, SLC43A3, ERCC3, COL23A1, PLA2G4C, PTGES, MGAT1, TPM2, ZBTB20,
ELP3, STAT5A, GPR87, SLCO1B1, OTOS, MXRA5, TMEM139, PLAT, ROR1, NKX6-3, OLR1, ARHGEF6, COL8A1, CDKN2B, KRT4, MME, CD14, TCN2, LOXL2, PRCC, SLC9A9, NALCN, PRICKLE1, P3H2, BIRC3,
ETS1, ADGRF1, SLC1A3, HOXA1, TMTC1, VEGFA
